Secretory cell, Skin
Homo sapiens, CellMarker 2.0

Cell Ontology: CL:0000151
Papers: Second-Strand Synthesis-Based Massively Parallel scRNA-Seq Reveals Cellular States and Molecular Features of Human Inflammatory Skin Pathologies. Immunity 2020 (PMID 33053333)
Tissue: Skin
Condition: normal

Marker genes (1):
- DCD (dermcidin): experiment (PMID 33053333)
